# Bronchiectasis

Organism: Homo sapiens
Source: Harmonizome dataset ClinVar Gene-Phenotype Associations 2025
Set type: phenotype
Association: gene-phenotype associations by crowd-sourced curation
Measurement: genetic association by literature curation

A bronchial disease that is a chronic inflammatory condition of one or more bronchi or bronchioles marked by dilatation and loss of elasticity of the walls resulting from damage to the airway wall leading to the formation of small sacs on the bronchial wall and impairment of cilia mobility in the lung. Inflammation of the bronchial wall increases mucus secretion which serves as a breeding ground for bacteria. Bronchiectasis is caused by repeated respiratory infections, immune deficiency disorders, hereditary disorders (cystic fibrosis or primary ciliary dyskinesia), mechanical factors (inhaled object or a lung tumor) or inhaling toxic substances. (Human Disease Ontology, DOID_9563)

Genes (6):
SCNN1B LTBR TNFRSF1A SCNN1A CFTR SCNN1G

Link: https://www.ncbi.nlm.nih.gov/medgen/14234
